Organism: Schizosaccharomyces pombe
Source: Gene Ontology annotations
Aspect: cellular component
Evidence codes: ISO sequence orthology

Genes annotated directly (2):
- erv41 (COPII-coated vesicle-associated protein Erv41): part of, ISO
- erv46 (COPII-coated vesicle-associated protein Erv46): part of, ISO

GO term: retrograde cargo receptor complex, Golgi to ER
Cargo receptor complex that recognizes, binds and returns endoplasmic reticulum (ER) resident proteins that have trafficked to Golgi compartments. Targets proteins lacking the HDEL motif recognised by COPI-coated vesicles.
Identifier: GO:0061852
Synonyms: retrograde cargo receptor complex, Golgi to endoplasmic reticulum; retrograde receptor complex, Golgi to endoplasmic reticulum; retrograde receptor complex, Golgi to ER
Parent terms: is a cargo receptor complex
